Set: PMC5884797-41413 2018 9 MOESM1 ESM.xlsx-down-regualted SE genes-Gene Symbol
Species: Homo sapiens
Database: Enrichr library Rummagene signatures
Study: PMC5884797
Set type: gene sets mined from supplementary tables of open-access papers
Resource: https://rummagene.com/

Labelled down (60):
ADRA1B, AK5, AMIGO2, ANAPC1, ARHGAP29, BCL2L1, CALM2, CDC6, CDK6, CMSS1, CORO2B, CREB3L1, CYP24A1, DCBLD1, DST, EDN2, EIF6, EVA1A, EXT1, FHL2, FLNB, GLI2, GTF2F2, HPS4, HS1BP3,
HYI, KRT80, MACF1, MICAL2, MN1, MRPS23, NIPSNAP1, NNMT, PALLD, PDLIM1, PGRMC2, PHLDB2, PMEPA1, PTPN2, RPS14, RTKN2, RUSC2, SERTAD2, SH3BP4, SLC2A1, SLC4A1AP, SMG9, SMURF2, SPSB1, TENM2,
TGFB2, TIAM2, TPM1, TRAM2, TRIM56, TSPAN5, UACA, UBE2V2, ZMIZ1, ZMYND8
